Organism: Xenopus tropicalis
Source: Alliance of Genome Resources disease annotations
Evidence codes: IEA electronic annotation

Associated genes (3):
- ifng (interferon gamma): marker via orthology, IEA based on IFNG (Hsa)
- slc6a4 (solute carrier family 6 (neurotransmitter transporter), member 4): marker via orthology, IEA based on SLC6A4 (Hsa)
- ccr2 (chemokine (C-C motif) receptor 2): marker via orthology, IEA based on CCR5 (Hsa)

Further genes annotated to more specific terms (26):
cat, cat.2, cat.3, ccl4, col1a1, cxcl2, cxcl8a, cxcl8a.2, cxcl8b.2, dmbt1l, foxp3, hmox1, il10, il2rb, LOC100485927, LOC105946710, lta, mbl2, mhc2-daa, mmp2, nfe2l2, slc11a1, sod1, tlr2, tlr9,
tnf

Disease: leishmaniasis
A parasitic protozoa infectious disease that involves infection caused by protozoan parasite of the genus Leishmania, which is transmitted by the bite of sand fly (subfamily Phlebotominae).
Identifier: DOID:9065
Synonyms: leishmaniases
Parent terms: is a parasitic protozoa infectious disease; is a Euglenozoa Infections; is a Parasitic Skin Diseases
Child terms with annotated genes: cutaneous leishmaniasis (16); visceral leishmaniasis (17)
